# modulation of excitatory postsynaptic potential

Organism: Macaca mulatta
Source: Gene Ontology annotations
Aspect: biological process
Evidence codes: IEA electronic annotation

Any process that modulates the frequency, rate or extent of excitatory postsynaptic potential (EPSP). EPSP is a process that leads to a temporary increase in postsynaptic potential due to the flow of positively charged ions into the postsynaptic cell. The flow of ions that causes an EPSP is an excitatory postsynaptic current (EPSC) and makes it easier for the neuron to fire an action potential.

Genes annotated directly: involved in, IEA (4):
TMEM108, APP, CHRNA7, MAPK8IP2

Further genes annotated to more specific terms (14):
- ADRB2 (adrenoceptor beta 2)
- CBLN1 (cerebellin 1 precursor)
- CUX2 (cut like homeobox 2)
- LRRK2 (leucine rich repeat kinase 2)
- NLGN1 (neuroligin 1)
- NLGN2 (neuroligin 2)
- NLGN4X (neuroligin 4 X-linked)
- RELN (reelin)
- SHANK1 (SH3 and multiple ankyrin repeat domains 1)
- SHANK3 (SH3 and multiple ankyrin repeat domains 3)
- STX1A (syntaxin 1A)
- STX1B (syntaxin 1B)
- TMEM25 (transmembrane protein 25)
- WNT7A (Wnt family member 7A)

Identifier: GO:0098815
Parent terms: is a regulation of signal transduction; is a regulation of nervous system process; is a regulation of membrane potential; is a modulation of chemical synaptic transmission
Regulates: regulates excitatory postsynaptic potential
Child terms with annotated genes: regulation of mini excitatory postsynaptic potential (1); negative regulation of excitatory postsynaptic potential (4); positive regulation of excitatory postsynaptic potential (11)
